PCNT (Homo sapiens): relations recorded in curated interaction databases

PCNT interacts with ACBD5 (BioGRID) [PMID 34079125]; AGPS (BioGRID) [PMID 34079125]; AHCYL1 (BioGRID) [PMID 34079125]; AKAP6 (IntAct) [PMID 35914814]; AKAP9 (DIP/BioGRID/HPRD) [PMID 12221128, 16760425, 26297806, 34079125]; ALMS1 (BioGRID) [PMID 34079125]; AMOT (BioGRID) [PMID 34079125]; ANAPC2 (BioGRID) [PMID 34079125]; ANKFY1 (BioGRID) [PMID 34079125]; ANKRD24 (IntAct) [PMID 35914814]; AP2B1 (BioGRID) [PMID 34079125]; APP (IntAct/BioGRID) [PMID 30021884]; ARHGAP21 (IntAct) [PMID 35914814]; BIRC7 (IntAct/BioGRID) [PMID 26186194, 28514442, 33961781]; BORCS6 (BioGRID) [PMID 34079125]; BRD7 (BioGRID) [PMID 30940648]; BRK1 (BioGRID) [PMID 33961781]; C1orf198 (BioGRID) [PMID 34079125]; C1orf87 (IntAct/BioGRID) [PMID 28514442, 33961781]; C7orf50 (IntAct/BioGRID) [PMID 26496610]; CALM1 (IntAct/BioGRID/HPRD) [PMID 10823944, 12221128, 33961781, 35271311, 35914814]; CALM2 (IntAct/BioGRID/HPRD) [PMID 10823944, 12221128, 18694559, 33961781, 35271311, 35914814]; CALM3 (IntAct/BioGRID/HPRD) [PMID 10823944, 12221128, 33961781, 35271311, 35914814]; CCDC13 (IntAct) [PMID 24816561]; CCDC138 (BioGRID) [PMID 34079125].
PCNT interacts with CCDC14 (BioGRID) [PMID 34079125]; CCDC18 (BioGRID) [PMID 34079125]; CCDC183 (IntAct/BioGRID) [PMID 26186194, 28514442, 33961781]; CCDC8 (BioGRID) [PMID 24711643]; CCHCR1 (DIP) [PMID 26297806]; CCP110 (IntAct) [PMID 18694559]; CDC5L (IntAct/BioGRID) [PMID 20467437]; CDK5RAP2 (IntAct/DIP/BioGRID) [PMID 20466722, 25503564, 26297806, 26496610, 34079125, 35709258]; CENPJ (BioGRID) [PMID 24613305, 34079125]; CEP131 (IntAct/BioGRID) [PMID 26496610, 34079125]; CEP135 (BioGRID) [PMID 34079125]; CEP152 (IntAct/DIP/BioGRID) [PMID 24613305, 26297806, 26638075, 34079125]; CEP162 (IntAct/BioGRID) [PMID 26638075]; CEP170 (DIP) [PMID 26297806]; CEP192 (BioGRID) [PMID 24613305, 34079125]; CEP290 (IntAct/BioGRID) [PMID 18694559, 26638075]; CEP350 (BioGRID) [PMID 34079125]; CEP44 (BioGRID) [PMID 32060285]; CEP55 (BioGRID/HPRD) [PMID 16198290, 34079125]; CEP57 (BioGRID) [PMID 33961781]; CEP63 (IntAct/BioGRID) [PMID 24613305, 35709258]; CEP68 (IntAct/DIP/BioGRID) [PMID 25503564]; CEP72 (IntAct/DIP/BioGRID) [PMID 26297806, 26496610]; CEP85L (IntAct) [PMID 35914814]; CETN1 (BioGRID) [PMID 32060285].
PCNT interacts with CFAP184 (BioGRID) [PMID 33961781]; CFTR (IntAct) [PMID 36012204]; CHD3 (BioGRID) [PMID 17626165]; CHD4 (BioGRID) [PMID 17626165]; CNTRL (IntAct/BioGRID) [PMID 26638075]; CRYZ (BioGRID) [PMID 32877691]; CSPP1 (BioGRID) [PMID 34079125]; CTAG2 (BioGRID) [PMID 33961781]; CUL1 (DIP) [PMID 25503564]; CUL3 (BioGRID) [PMID 35563538]; CYTH1 (IntAct) [PMID 35914814]; DCPS (BioGRID) [PMID 29478914]; DCTN2 (BioGRID) [PMID 34079125]; DEUP1 (BioGRID) [PMID 24613305]; DHFR2 (BioGRID) [PMID 34079125]; DISC1 (BIND/IntAct/HPRD) [PMID 12812986, 15094396]; DMXL2 (IntAct) [PMID 35914814]; DNAJC6 (BioGRID) [PMID 33957083]; DNAJC7 (BioGRID) [PMID 33957083]; DNM1 (IntAct) [PMID 35914814]; DNM2 (IntAct) [PMID 35914814]; DNM3 (IntAct) [PMID 35914814]; DST (IntAct) [PMID 35914814]; DTNBP1 (BioGRID) [PMID 26186194]; DUSP16 (BioGRID) [PMID 33961781].
PCNT interacts with DYNC1LI1 (BioGRID) [PMID 10893222]; DYNLL1 (BioGRID) [PMID 35271311]; DYNLL2 (BioGRID) [PMID 35271311]; DYRK1A (BioGRID) [PMID 30979931]; EID1 (BioGRID) [PMID 26631746]; EIF1B (HPRD) [PMID 12221128]; EIF4G3 (IntAct) [PMID 35914814]; EXOC1 (IntAct/BioGRID) [PMID 28514442, 33961781]; FAM184A (BioGRID) [PMID 33957083]; FAM81B (IntAct/BioGRID) [PMID 28514442, 33961781]; FBXW11 (DIP) [PMID 25503564]; FEZ1 (IntAct) [PMID 35914814]; FGL2 (IntAct/BioGRID) [PMID 26186194, 28514442, 33961781]; FTL (BioGRID) [PMID 33961781]; GAN (BioGRID) [PMID 26460568]; GOLGA1 (BioGRID) [PMID 34079125]; HAX1 (BioGRID) [PMID 32877691]; HDAC1 (IntAct/BioGRID) [PMID 26949739, 34709266]; HIP1R (BioGRID) [PMID 34079125]; HMOX2 (IntAct) [PMID 35914814]; HNRNPL (BioGRID) [PMID 28611215]; HOOK2 (IntAct) [PMID 34882091]; HUWE1 (IntAct) [PMID 35914814]; IKBIP (IntAct/BioGRID) [PMID 28514442]; IMP4 (IntAct/BioGRID) [PMID 26496610].
PCNT interacts with ING5 (BioGRID) [PMID 33961781]; INSYN1 (BioGRID) [PMID 33961781]; IPO7 (BioGRID) [PMID 34079125]; IPO8 (BioGRID) [PMID 34079125]; IPO9 (BioGRID) [PMID 34079125]; KALRN (IntAct) [PMID 35914814]; KDM1A (BioGRID) [PMID 34709266]; KIAA0753 (BioGRID) [PMID 34079125]; KIAA1671 (BioGRID) [PMID 34079125]; KIF14 (BioGRID) [PMID 31586073]; KIF1A (IntAct) [PMID 35914814]; KIF5C (IntAct) [PMID 35914814]; KNSTRN (BioGRID) [PMID 33961781]; KPNA3 (BioGRID) [PMID 34079125]; KRT18 (BioGRID) [PMID 34079125]; KRT19 (BioGRID) [PMID 34079125]; KRT38 (BioGRID) [PMID 33961781]; KRT40 (BioGRID) [PMID 33961781]; KRT8 (BioGRID) [PMID 34079125]; LATS1 (BioGRID) [PMID 34079125]; LPXN (IntAct/BioGRID) [PMID 28514442, 33961781]; MACF1 (IntAct) [PMID 35914814]; MADD (IntAct) [PMID 35914814]; MAP1LC3A (IntAct/BioGRID) [PMID 35044719]; MAP1LC3B (IntAct/BioGRID) [PMID 35044719].
PCNT interacts with MAPRE1 (IntAct/BioGRID) [PMID 26496610, 35271311]; MAPRE3 (BioGRID) [PMID 34079125]; MBD3 (BioGRID) [PMID 17626165]; MED4 (IntAct/BioGRID) [PMID 25281560]; MIB1 (IntAct/BioGRID) [PMID 26496610, 34079125]; MIS18A (IntAct/BioGRID) [PMID 28514442, 33961781]; MKRN2 (BioGRID) [PMID 29395067]; MPHOSPH9 (BioGRID) [PMID 34079125]; MPV17L2 (IntAct/BioGRID) [PMID 26496610]; MRFAP1 (IntAct) [PMID 35914814]; MTA2 (IntAct/BioGRID) [PMID 17626165, 26496610]; MYT1L (IntAct) [PMID 35914814]; MZT1 (IntAct/BioGRID) [PMID 28514442, 33961781]; NAA40 (BioGRID) [PMID 33916271]; NAP1L2 (BioGRID) [PMID 33961781]; NAP1L4 (BioGRID) [PMID 34079125]; NDC80 (BioGRID) [PMID 34079125]; NECAB1 (IntAct) [PMID 35914814]; NIN (BioGRID) [PMID 28718761]; NINL (BioGRID) [PMID 28718761]; NIPBL (IntAct) [PMID 35914814]; NUP62 (BioGRID) [PMID 33961781]; OBSL1 (BioGRID) [PMID 24711643]; ODAD1 (BioGRID) [PMID 33961781]; ODF2L (IntAct) [PMID 35914814].
PCNT interacts with OFD1 (IntAct/BioGRID) [PMID 26496610, 34079125]; OSBPL10 (IntAct/BioGRID) [PMID 30021884]; PAFAH1B1 (BioGRID) [PMID 34079125]; PARVB (IntAct) [PMID 35914814]; PAX6 (IntAct/BioGRID) [PMID 26496610]; PCM1 (IntAct/DIP/BioGRID/HPRD) [PMID 11171385, 24816561, 26297806, 26496610, 26638075, 34079125]; PEX14 (BioGRID) [PMID 34079125]; PFN1 (BioGRID) [PMID 34079125]; PHF21A (BioGRID) [PMID 34709266]; PIBF1 (IntAct/BioGRID) [PMID 26496610, 34079125]; PIPSL (BioGRID) [PMID 33961781]; PLEC (BioGRID) [PMID 34079125]; PLK4 (BioGRID) [PMID 24613305]; PNISR (IntAct) [PMID 35914814]; POC1B (BioGRID) [PMID 32060285]; POC5 (IntAct) [PMID 35709258]; POLR2C (BioGRID) [PMID 34079125]; PON2 (IntAct/BioGRID) [PMID 26496610]; PPP1R13L (HPRD) [PMID 16760425]; PRKAR2A (IntAct/BioGRID) [PMID 26496610]; PRPS2 (BioGRID) [PMID 33961781]; PSMD14 (BioGRID) [PMID 30745168]; PSMD4 (IntAct) [PMID 17891176]; PXN (BioGRID) [PMID 34079125]; RACGAP1 (IntAct/BioGRID) [PMID 26496610].
PCNT interacts with RAN (BioGRID) [PMID 35271311]; RANBP1 (BioGRID) [PMID 35271311]; RBBP7 (BioGRID) [PMID 17626165]; RDX (BioGRID) [PMID 34079125]; RET (BioGRID) [PMID 11171385, 26496610, 26638075, 34079125]; RITA1 (IntAct) [PMID 21102556]; ROPN1 (BioGRID) [PMID 33961781]; RPGRIP1L (IntAct/BioGRID) [PMID 26638075, 34079125]; RPRD1A (IntAct) [PMID 35914814]; RRBP1 (IntAct) [PMID 35914814]; RTRAF (IntAct) [PMID 35914814]; RYBP (IntAct) [PMID 34316702]; S100A2 (BioGRID) [PMID 33961781]; SAMM50 (BioGRID) [PMID 32877691]; SASS6 (BioGRID) [PMID 34079125]; SEPTIN10 (BioGRID) [PMID 34079125]; SEPTIN7 (IntAct) [PMID 35914814]; SEPTIN9 (BioGRID) [PMID 34079125]; SETD1A (BioGRID) [PMID 31076518]; SHTN1 (IntAct) [PMID 35914814]; SIRT7 (BioGRID) [PMID 22586326]; SKP1 (DIP) [PMID 25503564]; SLC25A4 (IntAct/BioGRID) [PMID 26496610]; SOX2 (BioGRID) [PMID 34732716]; SPAG5 (DIP) [PMID 26297806].
PCNT interacts with SPICE1 (BioGRID) [PMID 34079125]; SPTAN1 (IntAct) [PMID 35914814]; SPTBN1 (IntAct) [PMID 35914814]; SPTBN2 (IntAct) [PMID 35914814]; SQSTM1 (BioGRID) [PMID 30581152]; SRGAP2 (IntAct) [PMID 35914814]; SSX2IP (BioGRID) [PMID 34079125]; ST18 (IntAct) [PMID 35914814]; STIL (BioGRID) [PMID 34079125]; STK38L (IntAct) [PMID 30108113]; SUZ12 (BioGRID) [PMID 24457600]; SYNE1 (IntAct) [PMID 35914814]; SYNE3 (BioGRID) [PMID 34079125]; SYNGAP1 (BioGRID) [PMID 34079125]; TCHP (BioGRID) [PMID 34079125]; TCP10L (IntAct/BioGRID) [PMID 28514442, 33961781]; TMOD1 (BioGRID) [PMID 34079125]; TOP3B (BioGRID) [PMID 35748872]; TP53BP1 (BioGRID) [PMID 22990118]; TPTE2 (IntAct/BioGRID) [PMID 27880917]; TRAF3IP1 (IntAct) [PMID 31413325, 35914814]; TRIM43 (BioGRID) [PMID 30420784]; TRIM52 (BioGRID) [PMID 33961781]; TRIP11 (BioGRID) [PMID 34079125]; TSNAX (IntAct/BioGRID) [PMID 26186194, 28514442, 33961781].
PCNT interacts with TUBG1 (IntAct/BioGRID/HPRD) [PMID 12221128, 12812986, 32060285]; TUBGCP2 (BioGRID/HPRD) [PMID 12221128]; TUBGCP3 (BioGRID) [PMID 12221128]; TXNDC11 (IntAct/BioGRID) [PMID 26186194, 28514442, 33961781]; TXNL1 (BioGRID) [PMID 34079125]; USO1 (BioGRID) [PMID 34079125]; UTP4 (BioGRID) [PMID 34079125]; UTRN (IntAct) [PMID 35914814]; VIRMA (BioGRID) [PMID 29507755]; WDR35 (IntAct/BioGRID) [PMID 26496610]; WHAMMP3 (BioGRID) [PMID 33961781]; YBX1 (IntAct) [PMID 21423216]; YWHAH (IntAct) [PMID 35914814]; YWHAZ (IntAct/BioGRID) [PMID 26496610, 35914814]; YY1AP1 (IntAct) [PMID 35914814]; ZRANB1 (BioGRID) [PMID 33853758]; ZYX (BioGRID) [PMID 34079125].
PCNT is in a complex with TUBGCP2 (CORUM) [PMID 15146056]; TUBGCP3 (CORUM) [PMID 15146056].